VPS26A
Homo sapiens, Harmonizome dataset Pathway Commons Protein-Protein Interactions

vacuolar protein sorting 26 homolog A (S. pombe). This gene belongs to a group of vacuolar protein sorting (VPS) genes. The encoded protein is a component of a large multimeric complex, termed the retromer complex, involved in retrograde transport of proteins from endosomes to the trans-Golgi network. The close structural similarity between the yeast and human proteins that make up this complex suggests a similarity in function. Expression studies in yeast and mammalian cells indicate that this protein interacts directly with VPS35, which serves as the core of the retromer complex. Alternative splicing results in multiple transcript variants encoding different isoforms. [provided by RefSeq, Jul 2008] (NCBI Entrez Gene Database, 9559)

Link: http://www.ncbi.nlm.nih.gov/gene/9559
Set type: interacting protein
Association: protein-protein associations from low-throughput or high-throughput protein-protein interaction data
Measurement: association by data aggregation

Genes (1064):
SIGMAR1, VPS37B, RAE1, GLYR1, TTC19, VPS33B, ARPC4, SNX17, RUVBL2, MACF1, GOLT1B, HSPA4L, MAPK7, ATP6V1C1, EIF2B4, FARSB, ATP6V1H, RCC2, RAB3GAP2, EXOC2, ZNRD2, KRT5, RPL31, WASF2, CLTA,
FNBP1L, ATG7, ABI1, SAR1A, RAPGEF4, LCP1, CLIC5, LGR5, MUL1, RPL12, PRKAA1, H1-10, HNRNPK, CELF2, PPP1R9B, DCTN3, XPO4, SNX14, MAPKAPK2, IQGAP3, RAB3GAP1, MRPS23, CACYBP, GNAI3, ALDOA,
PRKDC, ECPAS, ARF1, WDFY3, LDHA, OSBPL3, ARHGAP1, TRIM24, PITPNM1, BAG2, SWAP70, FEN1, SET, PPP1CB, MON2, CSNK2A2, EIF2B2, MAPK8, PPP1R7, HMGA1, RAB10, PPP2CA, DST, PUM1, COPB1,
RABAC1, EPHB2, TXLNG, ATR, SNX2, PTPN23, POLR2C, RPA2, YWHAQ, SYNJ2BP, EXOC5, RPL8, PCYOX1, KIF5B, CLPB, ILKAP, KIFC1, MCM6, DNM1L, MDH2, PRMT1, RHEB, HSPA5, CENPV, NRAS,
H2AC1, EIF3L, FN1, TBC1D9B, URGCP, SEPTIN7, PRPF4, RPL15, GAR1, H2AZ2, SMC2, PRKAR2A, RAB33B, CALM1, PDCD4, PSAP, PDHB, STAG1, PPP2R1B, YIF1A, H2BC12L, PPID, APPL2, LIN7C, PPP2R1A,
RABL3, EFTUD2, BZW2, NSF, MRPL13, TPX2, CSNK2B, DHX15, CDK4, TM9SF1, GRTP1, DYNC1LI2, YWHAG, NUP210, SUPT5H, DYNC1LI1, ECSIT, ARHGAP35, UBE2V2, GART, GOSR1, EIF3A, FIG4, LGALS1, TTI1,
PFKP, RSU1, AIMP2, GOPC, EPS8L2, SLC3A2, TGFBRAP1, EHD1, EXOC3, EPN1, PLIN3, TARS1, HNRNPDL, RAB5A, MOSPD2, AHNAK, NDUFA9, CKAP5, PDIA6, KRT2, RAP1B, ANXA5, EPB41L2, RAB9A, LASP1,
TUBB4B, H3-3A, DOCK1, MYL12B, RAP2B, VPS33A, SYNCRIP, ERGIC1, CDC42SE2, VAMP8, COMT, OSBPL10, VPS52, RPL29, IRF9, RSF1, PHB1, TMED1, TRAPPC3, BLOC1S6, VAC14, PSMD13, ARFRP1, RPS6KA4, CLNS1A,
RAB2A, GAA, MVP, ACTN4, HAX1, ERLIN2, ARF4, XRCC6, GSTO1, RAP1GDS1, STARD10, SEC23B, ANXA11, ACLY, PKM, CTNNB1, ERBIN, PRPF19, STK38, PUF60, VPS28, NUP155, AP1M2, BAIAP2, DCTN2,
NAT10, RAB1B, ACAP2, SMAP2, SEC61G, TP53BP2, RPL5, CDC5L, SCFD2, VTI1A, ACSF2, TFRC, MYO7B, PSMA6, EIF5B, RACGAP1, PDS5B, STAM, STX5, RIF1, MDN1, TAOK1, DYNC1I2, TK1, IGF2R,
RHOF, BNIP1, SND1, VPS11, GAPVD1, PLA2G4B, RPS6KA1, EXOC6, RPL13A, DDX6, RBM12, PSMG1, STX16, UCHL3, RPS16, NAGLU, GADD45GIP1, CHMP5, WLS, COPB2, NF1, KLC1, RABL2A, TTC9C, PTP4A1,
XPO7, SNX13, GIGYF2, SCFD1, NOP58, BAZ1A, CPNE1, C1QBP, SUB1, GM2A, MRPS34, PDCD6, RAB19, CNOT1, SSB, EMG1, LSG1, RAB20, DYNLL1, TMED10, DLD, GDI2, NKIRAS2, ZWINT, ATP6V1C2,
IPO5, PSMA2, EPS8L3, SMC4, ENO1, RAB18, NAPA, SELENBP1, RPL6, ST13, MAPKAPK3, DIMT1, PPP1CA, NAPG, DHX30, UBXN7, PRMT5, SACM1L, STK39, SRSF3, OSBP, PFKL, TGM2, MCM3, TRIM28,
DGKK, PRDX3, MYH9, RIN1, DOP1B, SCAMP3, ATP6V1B2, ALYREF, STEAP3, TBC1D4, ARCN1, STARD5, ATP6V1A, WASH2P, VAPA, USP9X, RBBP4, SNX1, RAB21, ARHGAP18, ANAPC7, PELP1, FSCN1, H1-5, IPO4,
VPS51, ATP6V1D, SMCHD1, SNX4, MYL6, VPS39, NSMCE3, LAMP2, TBC1D5, UHRF1, SNF8, HSPG2, MAP2K2, SCP2, RPL7, RAB35, EIF3K, ACOT11, COG4, SNX15, SHB, SEL1L, EPB41, GNAS, EPB41L5,
RPL23A, RIMS1, EXOC4, SEPTIN10, PDAP1, CAND1, ARFGEF1, LRRC59, USP1, SLC30A9, CHP1, ATG3, STAT1, ACACA, PLA2G4A, SRSF1, MRPS28, CCT5, PRKAB1, SFT2D2, TRAPPC5, XPO1, TFAM, PSMA5, ARHGAP17,
RPL28, VPS18, TUBB6, STOML2, USP15, NAAA, SNRNP70, STX17, PSMG3, NUCLEOLIN, RPS10, CHD3, LGMN, CDC42BPB, UNC93B1, RHOT1, PSMB2, EXOC8, CORO1C, APOBEC3C, DDX18, SRI, AP2M1, RAB11B, EIF2S3,
SRSF9, KPNA2, DUSP3, BROX, AP2A1, RACK1, SNX7, CAB39, ESYT1, PGAM5, RHOA, AIDA, EXOC1, KARS1, NAA10, EIF4H, TEC, GSTK1, ARAP3, CLN5, PLEKHA1, RPS6KA5, STARD7, SNRPE, PI4KA,
CAPZA1, RHOG, H2BC11, ASPSCR1, FAU, SCRIB, HNRNPF, RAC1, EIF5, ALDH1B1, ZFTRAF1, ITGAV, MAP4, DTNBP1, VPS25, JMJD6, CDK1, HAUS1, COG5, HAUS3, DGKQ, RINT1, RPS24, RPS23, VPS45,
FLOT2, RPL35, PRAF2, VPS35, SNRPD3, RPS6KA3, PSMC6, AFDN, ZYX, CCT2, HADHA, RANBP1, XRCC5, ATP6V1F, KHDRBS1, LSM12, SCAMP4, NPM1, SCAMP2, STX4, ARHGEF2, EXOC7, PLEKHA2, PACSIN2, PMF1,
LMO7, EIF4A1, CDC23, SIPA1, NF2, SNU13, DIDO1, VTA1, FRMPD3, HDAC1, SYNE2, SH3GLB1, CDIPT, MAPK3, BCAP31, VAMP3, STAMBPL1, NDUFA5, STAT6, RCC1, MYO6, CDK11A, AP3B1, MRPS6, STIP1,
TSC1, RPL27A, FLNB, HDLBP, ANXA6, OSBPL11, WASHC4, PPM1A, RAB7A, ARHGEF26, CSNK2A1, TTC4, PSMC2, TBC1D10B, RAB6A, HLA-C, ERCC4, HIP1R, RBX1, MAPK14, CLTC, TJP2, SEC61A1, SNAP23, SPECC1L,
ANXA1, PTK2B, PIK3C2B, STX7, SNX3, ARF6, SNTB2, MSN, CCND1, KRT1, ABCF1, TJP1, RB1, PRKAG1, YTHDF2, ANXA2, RANGAP1, XPOT, STAT3, PDCD10, AARS1, KIF4A, LRP10, ITGA5, PAICS,
COMMD3, EIF2B5, UNK, CLTB, STX18, MAPRE1, CHMP1A, IMPDH2, FGD4, HNRNPH2, PKN2, CANX, ARHGEF1, GNAI2, DAB2, GLUD1, EIF3B, UBE2L3, TBC1D1, HTT, ERGIC3, NCSTN, IQGAP1, MYL4, COPE,
PPM1B, RAB14, SLC25A33, SMC1A, VPS36, AKT1S1, RAB1A, RRAS2, STAT5B, ARL5A, NCAPG, TELO2, WASHC2A, ETF1, MOB1B, TOM1, MAP1S, TLN2, DDX1, STAT5A, CSNK1D, AP1S1, MAPK13, MAP2K3, SMAD4,
NEK9, DYNC1H1, STXBP2, ACTR3, TNFAIP8, CIB1, FERMT1, KRT31, SNRPA, RMND1, SNX8, LEMD3, PSMB5, PLEC, PRKCB, KPNB1, ABR, RAP1A, SFT2D3, COG3, KIF20B, EWSR1, AHCYL1, USH1C, PDS5A,
KIF11, STXBP3, REPS1, USE1, GNAQ, PICALM, RPS26, HOOK1, AP2B1, ATP5F1A, RAB13, LRBA, ILK, FLOT1, SH3GLB2, DNMBP, TRAPPC4, PLEKHA7, RASL11A, VAMP7, DDX47, RAB17, KRT18, VPS4B, PLEKHA5,
CBX3, UBE4B, RPL36, VCL, YWHAE, ERBB3, PIN1, NUDC, RAN, KRT10, UBQLN4, SMC3, USP8, SH2D3A, TUBGCP2, NEK6, CHEK1, RABL6, SEPTIN14, TAP1, EGFR, ATP5F1C, APEH, SPTBN1, HMGB1,
HSPA1B, PRDX6, BLOC1S4, PLEKHH1, RABEP1, H1-4, MVB12A, GOSR2, SNX6, EIF3F, QARS, SEC24C, MAX, USO1, YWHAZ, ARHGEF10L, USP39, RPA1, CAPZB, CLASP2, STX12, KNTC1, ITGB1, ANKFY1, LDHB,
IQGAP2, RPS7, AP2A2, FERMT3, GRB2, CSNK1A1, PA2G4, UBE2N, LAMTOR3, G3BP1, GBF1, IPCEF1, HLA-B, ESYT2, PITPNA, PSMB1, PTPN9, KIDINS220, RAB8A, IGF2BP3, ANXA4, GOLPH3L, COPZ1, AGK, TAP2,
TAGLN2, NARS1, ANXA3, TLN1, SUMO2, PGK1, SKP1, CNN2, CPSF7, PIK3R4, ADAM10, ATM, SHD, SSBP1, VAV2, BLOC1S2, RPL10A, SDF4, VAPB, DOCK6, CLIC2, TNK1, SNAPIN, PLEKHF2, BET1,
MTOR, RUFY1, RNH1, AP3S1, PCNA, RPN1, PPP5C, RRAS, PLS1, PHGDH, RPLP2, CCDC50, GPRC5A, MARK2, TPM3, PPP2R2A, TKT, ADRM1, RPL21, ILF3, SH3BP1, CTSA, RTRAF, BCAP29, KLC4,
RIC8A, VIPAS39, CCT4, KLC2, BAG6, SNX27, NRBP1, TBC1D17, RAB25, RAB43, RAB5C, MCM2, VPS16, HCFC1, LAMP1, HMGB2, MRTO4, MAPK8IP3, CHMP2A, RANBP17, VPS29, KIF2A, ZW10, ZWILCH, ATP5F1B,
PDZD8, ELAVL1, ERLIN1, SNX5, EHD4, DIAPH1, RYK, CHMP6, AP3M1, PDCD6IP, TPR, UBE2M, CDK5, SCAMP1, ATP6V0D1, SEPTIN2, SMYD2, HP1BP3, PARP1, GOLPH3, PSEN1, YWHAB, LYN, PRPS2, GNB1,
DOCK5, FGD3, EEF2, DNAJB1, TAOK3, ATG5, PPT1, ANXA7, GOLGA7, CHMP1B, HECTD1, TSG101, SCARB2, RTN3, VRK1, OXSR1, ARL2, SNPH, RPS15, SRP14, ATP6V1E1, ARAF, HOOK2, STON2, NHP2,
TRRAP, PHLDA3, DDI2, NDUFA2, CPLX1, ANXA9, GALE, CNPY3, GBA1, ZFYVE1, RTCB, SH3GL2, MAD2L1, SLC25A1, FUS, ARL8B, ASAH1, PTGES3, CPNE3, IDI1, EPHA2, ANKRD11, GTPBP1, NECAP2, FDFT1,
PSMB3, BCCIP, NUP50, PLEK2, FLNA, AP1G1, POLR1C, PSMD11, WASL, TXLNA, RPL4, PTPN1, SF3A3, EIF2B1, RALA, LRCH4, CISD2, CLCN7, NEU1, DNM2, YBX1, NDUFS3, SEPTIN11, ULK3, RPL14,
ATP6V1G1, ROCK1, HIP1, GLRX3, NUP205, CASK, ARFGEF2, JAK1, SNRPB, RPS25, NACA, CADPS2, ACTBL2, SNAP29, KIF1A, VASP, GNA11, ARHGAP8, CPSF6, AP3D1, ITPK1, IST1, EEF1B2, GTPBP4, SNX12,
YWHAH, SYK, AKR1C1, MPP1, PPP4R3A, CALR, OLA1, NDUFV2, BLOC1S5, UBC, DYNLRB1, UBQLN1, ARL8A, SPC25, CORO1B, EPS8, CAP1, CDC42BPG, TTLL12, ELMO3, SEC24A, GSK3B, STOM, PRKCD, SNX9,
ARPC3, PHB2, MAP2K4, NEDD1, PIK3R1, STX3, CTNND1, PSMG2, RALB, EPS15, BLOC1S1, PDCD5, OSBPL8, YES1, ITGA4, TBC1D15, RPL24, SEC61B, ARL1, KANK2, ATP6V0C, RALY, BEND3, BIN1, MYH10,
ARL6IP1, EIF2B3, BMP2K, NMI, NAA15, CHD4, EIF2D, GRIPAP1, RIOK2, RHOT2, PICK1, SEPTIN9, GALC, PLEKHG3, U2AF1, CFL1, PTPN6, NIBAN2, GMPS, LANCL1, ZFPL1, SF1, PTK2, G6PD, SCYL1,
SEPTIN8, ARL15, CDC42, SGK3, YKT6, GOLIM4, ERGIC2, RAB5B, HGS, COPG1, GNAI1, MAPK1, SEC31A, MRPS27, ARAP1, THUMPD3, WDFY1, PAFAH1B2, NCBP1, BAZ1B, FLII, ACOT13, CUX1, PDLIM5, QKI,
SF3B1, RAB23, MYOF, WASHC5, PITPNB, SEC22B, VPS4A, SEC23A, PCTP, PHLDA2, SMAD2, TRAP1, EXPH5, ANP32B
